SJRH30
Homo sapiens, Harmonizome dataset COSMIC Cell Line Gene CNV Profiles

disease: rhabdomyosarcoma (muscle primary) (Cell Line Ontology, CLO_0009030)

Set type: cell line
Association: gene-cell line associations by copy number variation of gene across cell lines
Measurement: copy number variation by microarray

High copy number (277):
CCDC140 PAX3 ORMDL1 DIRC1 COL3A1 ANKAR PMS1 MIR3606 COL5A2 MSTN WDR75 OSGEPL1-AS1 MIR3129 ASNSD1 AKAP19 MIR1245A OSGEPL1 MIR1245B LOC440934 SLC40A1 MFSD6 HIBCH SLC39A10 PCGEM1 INPP1
NEMP2 DNAH7 GLS CALCRL TMEFF2 GULP1 TAC3 TFPI CAVIN2 FOXO1 MIR561 MYO1A MYO1B NAB1 NABP1 STAT1 ACKR5 NEMP1 ZBTB39 LINC00598 STAT4 ZSWIM2 FSIP2 HAR1A MIR124-3
LOC63930 CHRNA4 COL20A1 ARFGAP1 HAR1B MIR3196 YTHDF1 MIR4326 NKAIN4 LINC00029 BIRC7 BHLHE23 FLJ16779 COL9A3 SRMS INHBC GMEB2 EEF1A2 PPDPF FNDC11 HELZ2 GID8 KCNQ2 TCFL5 SLC17A9
DPH3P1 PTK6 DIDO1 STMN3 OGFR GLI1 LINC00659 ARHGAP9 MRGBP NTSR1 TNFRSF6B RTEL1-TNFRSF6B RTEL1 OGFR-AS1 INHBE SLCO4A1 MBD6 DDIT3 MARS1 HRH3 LSM14B PSMA7 ATP23 MTG2 DCTN2
SS18L1 MIR133A2 MIR1-1 LOC100506844 CRMA MIR1-1HG CABLES2 RTF2 ADRM1 GATA5 GCNT7 FAM209B FAM209A LAMA5 RBBP8NL RPS21 OSBPL2 MIR4758 MIMS2 MIR26A2 EEF1AKMT3 CTDSP2 AURKA TFAP2C MIR1257
DTX3 PIP4K2C CYP27B1 TAF4 MARCHF9 CASS4 CSTF1 METTL1 AVIL TSFM ARHGEF25 AGAP2-AS1 SLC26A10P CDK4 AGAP2 TSPAN31 B4GALNT1 MC3R CDH4 CBLN4 MYCN MYCNOS MAP2K4 MIR744 SHMT2
COXFA4L2 STAC3 LINC00670 MIR33B MIR1228 SMCR5 SREBF1 ALKBH5 NAB2 LRP1 TOM1L2 LLGL1 PEMT NXPH4 RAI1 FLII STAT6 KRT16P1 HS3ST3A1 USP32P1 CCDC144A SNORD49B FAM106C SNORD49A MYOCD
TNFRSF13B MPRIP KRT16P2 UBB ZNF287 MIR1288 TRPV2 CENPV FBXW10B ARHGAP44 ELAC2 ZNF624 ZNF286A MED9 COPS3 TOP3A PLD6 CDRT15P2 COX10-DT DRC3 EVPLL HS3ST3B1 SHMT1 TBC1D26 FLCN
MYO15A RASD1 CDRT15P1 DRG2 MEIS3P1 NT5M COX10 SMCR8 GID4 MGC12916 ATPAF2 CDRT15 MTRNR2L1 ITGAV GRAPL TRIM16 PIGL SLC5A10 SACK1G ZC3H15 FAM171B GRAP FOXO3B TBC1D28 TRIM16L
ZNF286B FAM27E5 UBBP4 USP22 LINC02693 FLJ36000 TMEM11 KCNJ12 LINC01563 MAP2K3 DHRS7B NCOR1 CDRT4 TTC19 TVP23C-CDRT4 MIR4731 FBXW10 CDRT7 ADORA2B ZSWIM7 PRPSAP2 TVP23C TVP23B CCDC144NL PMP22
TEKT3 CCDC144CP EPN2-AS1 ALDH3A1 CDRT15L2 EPN2-IT1 KRT16P3 LGALS9B SLC47A2 R3HDM2 SPECC1 ULK2 AKAP10 EPN2 LOC100287072 RNF112 MFAP4 B9D1 MIR1180 MAPK7 SNORA59A SLC47A1 SNORD65 ALDH3A2 KIF5A
OS9 SNORA40

Low copy number (20):
- MIR1256 (microRNA 1256)
- H2BW2 (H2B.W histone 2)
- TMSB15B (thymosin beta 15B)
- ESX1 (ESX homeobox 1)
- SLC25A53 (solute carrier family 25 member 53)
- LOC286437 (uncharacterized LOC286437)
- H2BW1 (H2B.W histone 1)
- ZCCHC18 (zinc finger CCHC-type containing 18)
- H2BW4P (H2B.W histone 4, pseudogene)
- FAM199X (family with sequence similarity 199, X-linked)
- CLDN2 (claudin 2)
- MORC4 (MORC family CW-type zinc finger 4)
- RAB9B (RAB9B, member RAS oncogene family)
- PLP1 (proteolipid protein 1)
- NRK (Nik related kinase)
- TEX13A (testis expressed 13A)
- IL1RAPL2 (interleukin 1 receptor accessory protein like 2)
- GSTTP2 (glutathione S-transferase theta pseudogene 2)
- LOC391322 (D-dopachrome tautomerase-like)
- GSTT1 (glutathione S-transferase theta 1)
